Organism: Homo sapiens
Source: ChEA3 tissue library, lymphatic
Content: genes co-expressed with the factor in samples of this tissue

Co-expressed genes (300):
RP11-666O2.4, CCER2, CDK5R2, MTCO3P43, PTTG3P, AP000361.2, SHISAL2B, AC009948.7, AC136352.2, RP11-713C19.2, RP11-551G24.3, FAM90A17, RP11-447H19.2, NEUROD4, ATOH1, MTND5P8, KCNMB3P1, REXO1L6P, FAM166AP2, ADAM11, AL357140.1, VN1R69P, YPEL5P3, AL356806.3, OSBPL9P2,
RP11-272P10.3, SOX1, AKIRIN1P1, CUL4AP1, LUZP4, GRXCR1, RP11-321E2.7, C2orf69P3, UNCX, CTC-575C13.4, RP11-321E2.9, AC004022.8, SOD2P1, C18orf63, RP11-20I20.1, DYNLL1P1, RP11-321E2.8, SAGE2P, AC092568.1, CICP9, CRIPTOP2, UBE2V1P11, SHC1P1, RP3-481A17.1, RP11-25J3.2,
MTND1P35, OR4C13, HMGB1P46, AK4P6, RP1-203P18.1, ADAM24P, RP11-311D14.1, SALL3, RP5-837M10.1, OR7C1, ZNF859P, XPOTP1, RP11-656G20.1, OR4D9, PAICSP4, POU4F2, MTCO1P21, RAC1P4, SGO1P1, CBLL2, VTI1BP4, KCTD9P3, RP11-249L21.4, GAPDHP24, AC104131.1,
RP11-568G20.2, RP11-552O4.2, BARHL1, KRT18P20, RPL18AP15, USH2A, RP1-136J15.5, IRX2, RP11-560B16.5, CEACAMP11, TFAP2B, HNRNPH1P3, KCND2, CHCHD2P6, RPS3AP39, EZH2P1, AC016734.2, RP11-234A1.1, KCNJ18, SEZ6L, LRTM2, RAX, CLK2P1, RP11-65E22.2, ZNF536,
POU1F1, SLC31A1P1, RP4-792G4.3, ACTL6B, ZNF479, CELF3, DUX4L32, RP6-159A1.2, MTND3P22, SKA2P1, THAP12P1, SNRPD2P1, SLITRK1, FDPSP2, SPMAP2, DNAJB3P, BRAFP1, ASIC4, BCRP7, PKIB, MSI1, TCP10L3, RP11-697H10.1, RP11-529F4.1, PSAPL1,
CTC-441N14.4, ELOA3BP, HEPACAM2, TMEM25, RP13-638C3.6, RBFOX1, PRDX1P1, SINHCAFP2, SPATA46, ZMAT4, RP11-301G23.1, YWHAEP5, RP11-160C18.2, PCDH8, RP4-614C10.1, RPS3AP34, ELAVL3, NACA2, RP1-4G17.5, ESRRG, POLR3DP1, CYP2D8P, TTLL8, TPI1P1, AC005477.1,
PCDHB18P, RP13-492C18.2, INSM1, RP11-211A18.2, ISL1, PANX3, KLHL10, EIF4BP2, SSX9P, MSH4, PCNPP5, RCOR2, SYT8, BEST2, CEACAMP10, BCO1, MTATP6P26, SLC8A2, USH1G, RP11-404F10.6, RP1-99E18.2, HNRNPCP6, TMEM253, SEMA3E, ZIM2,
HMGB1P11, AQP10, CD164L2, CNPY1, SLC13A1, YWHAZP4, CHST9, CCDC187, RP11-240E2.2, KRT36, DLX4, RP1-179P9.3, SLC47A2, CYCSP48, RP11-475E11.9, AC234582.1, FCN2, RP11-886H22.1, AC021106.1, RP11-101E3.5, IGFBPL1, PSG6, AHCYP4, ATF4P3, HMGN2P3,
PBOV1, PCLO, CRHR2, TAC3, LDHAL6FP, RPS2P48, DPP10, SPHAR, LMOD2, AC000095.9, DPY19L2P1, YBX1P1, NOTUM, PHB1P5, ALLC, ATRNL1, RPL7P11, ACRV1, RP11-79L9.2, DBF4P1, ZNF676, POU5F1P4, SPDYE7P, ELAVL4, CFAP61,
AC104057.1, NPM1P35, C12orf56, NANOGP1, NRXN1, MC2R, YWHAZP2, STK32A, SHC3, RGS8, TMEM240, GRM8, ATP2B3, PTPRQ, RPH3A, FEM1A, RP11-369K16.1, RP11-488L18.1, CHEK2P2, SERINC4, KCNQ2, CNTNAP5, RRM2P3, SRRM3, PSG9,
ACAN, TTL, PDIA2, ZPR1P1, KLF2P4, HTR1F, TMEM215, ADGRA1, DPPA4, VWC2, SMIM18, PSG1, POU3F2, RP11-360O19.5, SPATA2P1, KCNH6, HNRNPA1P15, MYO15A, CUX2, TUBB8, CCNL1, AC145141.1, KCNH7, PCDHB12, REPS1,
NUFIP1P1, SPTBN4, CAVIN4, UNC79, SSXP10, WDR88, TRIM45, ASB11, MTCO1P22, AVIL, RP11-522B15.6, NKAIN2, RP11-1166P10.1, COL22A1, HSPB9, RP11-20I23.1, CPNE6, DACH1, RP11-110J1.2, TUBAP2, TEKT2, KISS1R, ADCYAP1, HINT3, CNNM1

Transcription factor: NHLH1 (nescient helix-loop-helix 1)
